Organism: Homo sapiens
Source: ChEA3 tissue library, colon
Content: genes co-expressed with the factor in samples of this tissue

Co-expressed genes (300):
CAND1 LRRC58 KLHL23 TNPO1 RC3H2 CFAP97 MATR3 ZMYM1 NEDD1 IPO7 EXOC5 UBE3A ZNF770 DCTN4 CUL5 PTPN11 LRP6 ICE1 RANBP2 RLIM ZZZ3 WDR36 GMPS ZBTB41 XPOT
TASOR2 NCKAP1 MIB1 ZNF146 PDS5A SMARCAD1 LARP4 ATL2 DNM1L GTF3C3 PLEKHA8 TXNRD3 FKTN MTREX TOPBP1 XPO1 SELENOI ATP13A3 UBA6 PIK3C2A FZD3 NUP205 AHCTF1 RYK ARPP19
LRPPRC LMBR1 RIF1 ANAPC1 CKAP5 NUP160 TFAM U2SURP ARL5A RBM27 NCBP1 FAM199X ZNF280C NAA25 RAB3GAP2 EIF4B HAUS6 TRIM33 DCLRE1A PPP6R3 SMC3 UHMK1 KIAA1143 NEMP1 VMA21
DESI2 GPR180 BBX POLR2M NOC3L NAA15 RBAK RFC1 HACD3 SOCS7 YAP1 GXYLT1 RPRD1A EIF2S3 NUCKS1 MED13 IPO5 DHX40 NUP133 BAZ1B KNL1 DDX21 CEP57 RAD50 UBA2
TMPO NUP98 USP1 CSNK2A1 BCLAF1 CPNE3 GRPEL2 CENPF XRN2 RPE ASPM SUZ12 IARS1 FYTTD1 RO60 KIF14 CHML HS2ST1 ARHGEF12 NUP155 XPO4 TOMM70 INTS2 XRCC5 TRIM37
CENPI PPAT MTHFD2 XPO5 ZMYM4 OPA1 TEX10 INTS7 UTP20 TNKS FAN1 GAPVD1 FAM20B ATAD5 PM20D2 WAPL CDC27 PHKA1 UBXN7 TMED8 CSE1L MSANTD4 RBM12 CNOT7 MCM8
CENPE PALB2 PUS7 TXLNG CEP120 FBXO45 MOB1B NUDT21 NBAS THAP12 BRCA1 ZNF286A ETF1 PAFAH1B2 ANKIB1 GAS2L3 DPY19L4 SET DIS3 TGS1 MSH2 GTF2H3 RNMT TPR MGA
CHEK1 SMC4 SLC25A36 TMEM245 ECT2 KIF11 ZNF510 SKP2 TMEM33 CDK12 CSNK1A1 CAPRIN1 ZFYVE16 CEBPZ TCAF1 CHM SLC38A1 FAM169A USP47 CNOT6 SMC2 FBXW11 MKLN1 AASDHPPT WRN
SUV39H2 RACGAP1 GATC NSD1 RPL7L1 KICS2 NHLRC2 AKAP11 WDHD1 DDI2 PHF6 ZNF12 IDE HEATR1 CEP97 PARPBP RPS6KB1 TRIM23 G2E3 SASS6 POLR2B CDK1 NCAPD3 ERCC6L2 SF3B3
SINHCAF RAB11FIP2 EIF3E YME1L1 NAA35 ZNF670 ARHGAP11A UBE3C MAK16 HECTD1 MAP4K3 ANKRD61 CNOT1 RFC3 DYNC1H1 TRMT5 DHX9 PCGF6 TMEM64 UBR1 HBS1L GINS1 ARMC1 GNPDA2 CBX5
PCM1 LANCL1 NMD3 G3BP1 ATR SUPT16H NKAPD1 DEPDC1B NUFIP2 APPL1 C5orf24 WDR3 NUP107 DEPDC1 POLA1 SNRNP48 ABCE1 ALG10 PAXIP1 PDZD8 CKAP2 TAOK1 BRCA2 FANCM MATCAP2
SERBP1 MIS18BP1 BLTP2 TRUB1 POGK SGO2 KIF21A GEMIN5 SETD7 ENAH BDP1 GTF3C4 POLR1B YEATS2 APBB2 THOC2 TOP2A CPD NAB1 CDC7 ALS2 GTF2I PKP4 KIF18A EIF1AX

Transcription factor: SMAD5 (SMAD family member 5)
